Organism: Homo sapiens
Source: Enrichr library DisGeNET
Set type: genes associated with a disease
Resource: https://www.disgenet.org

Genes (36):
AAAS ABCD1 ACD AIRE AMH ANOS1 CDKN1C CYP11A1 CYP11B1 CYP17A1 CYP21A2 DMD ESRRB GK HSD17B6 HSD3B2 MAGEB1 MC2R MCM4 MIR561 MPZ MRAP NNT NR0B1 NR0B2
NR2F2 NR5A1 PMP22 POMC SAMD9 SERPINA4 SGPL1 STAR TBX19 TXNRD1 TXNRD2

Set: X-linked Adrenal Hypoplasia
